Organism: Homo sapiens
Source: Enrichr library Rare Diseases AutoRIF ARCHS4 Predictions
Set type: genes associated with a disease
Resource: https://amp.pharm.mssm.edu/geneshot/

Genes (200):
A1CF, TMEM63B, KNG1, F5, ZDHHC5, NFE2L1, TMPRSS6, ADH1B, VTN, APOM, SLC28A1, MGAT4B, G6PC1, C1orf115, HNF4A, ARG1, A2M, C8A, AGFG2, IL13RA1, TF, PROC, HGD, CYP2C8, HPR,
FGG, CFB, CPB2, RRBP1, MTND4P20, SERPINA5, MLXIPL, HPN, SERPIND1, CYP4A11, ITIH4, HPX, ORMDL3, SERPINF2, LAMP1, KHNYN, NAGLU, ASGR2, C5, CYP2E1, SLCO1B1, PCK1, SLC39A14, ABCD1, OTC,
NID1, MST1, CYP2C9, MGAT1, ADH1A, ALB, FGA, ADH6, APOC1, PXDC1, MAT1A, TM9SF4, FURIN, SERPINA1, FMO5, GLUD1, F2, MOGS, ANGPTL3, PRODH2, ORM1, RBP4, MST1P2, SNTB1, SMLR1,
AKR1C4, SAA4, SEC16B, SERPINA11, PLG, NOMO1, SLC22A7, C4A, AFM, CFI, C8B, FGL1, RXRA, SLC25A47, C4BPA, SLC12A4, BOK, H6PD, NOMO2, RP5-966M1.6, PPP6R2, SEPHS2, PAH, RP11-903H12.5, ACAA1,
CERS2, RETSAT, NR1I2, ASGR1, UGT2B10, SERPINA4, PLXND1, F7, SURF4, PCK2, ALDH4A1, AGT, HGFAC, HSD17B6, CTDSP1, AOX1, HPD, C1RL, SLC39A7, LDHD, ITIH1, DPYS, F11, HYAL1, GYS2,
ORM2, C3P1, P4HB, SELENOP, SLC38A3, ARHGEF10L, TJP2, APOA5, BHMT2, C2orf72, TMBIM1, FGFR4, SDF4, SLC22A1, POR, PC, OAF, ANO6, SERPINC1, ITIH3, FGB, UGT1A4, ACSM5, ACOX2, ASL,
C9, HDLBP, GJB1, APOA2, C3, UROC1, UGT2B7, SEMA4G, MAOB, INF2, ISY1-RAB43, TGOLN2, LASP1, MBL2, C4B, C6, TDO2, APOH, RUSF1, FTCD, AGXT, ABCC2, APOC3, SERPINA7, LSS,
GLYCTK, APOC4-APOC2, EPHX1, TAOK2, ATRN, INHBC, NR1H4, ITIH2, CYP4F2, GAA, SLC2A2, SLC38A10, ABCG8, NUCB1, HAO1, PCYT2, SERPINF1, AHSG, IGFBP1, ACSS2, AMBP, LRP5, ANG, C2, ACADVL

Gene set: Twin twin transfusion syndrome
